DEVELOPMENTAL DELAY WITH OR WITHOUT EPILEPSY
Homo sapiens, Rat Genome Database disease ontology annotations

This disease is a clinically heterogeneous neurodevelopmental disorder characterized by motor delay, speech delay, and variably impaired intellectual development apparent from infancy or early childhood. About half of affected individuals develop various types of seizures that are not as severe as observed in the allelic disorder DEE5 (developmental and epileptic encephalopathy 5). In general, the phenotype is similar to but milder than DEE5.

Identifier: DOID:9007026
Synonyms: DEVEP
Parent terms: is a Neurodevelopmental Disorders
Evidence codes: IAGP association of genotype and phenotype

Genes annotated directly (1):
- SPTAN1 (spectrin alpha, non-erythrocytic 1): IAGP from ClinVar; IAGP from OMIM; IAGP from ClinVar PMID:25741868; 3 more
